Organism: Macaca mulatta
Source: Gene Ontology annotations
Aspect: biological process
Evidence codes: IEA electronic annotation

Genes annotated directly (1):
- OLIG2 (oligodendrocyte transcription factor 2): involved in, IEA

GO term: oligodendrocyte cell fate specification
The process in which a cell becomes capable of differentiating autonomously into an oligodendrocyte in an environment that is neutral with respect to the developmental pathway. Upon specification, the cell fate can be reversed.
Identifier: GO:0021778
Parent terms: is a glial cell fate specification; part of oligodendrocyte cell fate commitment
